# bone specific

Organism: Homo sapiens
Source: miEAA, isomiRdb Tissue specific mature

microRNAs (7):
- hsa-let-7i-5p
- hsa-miR-140-3p
- hsa-miR-140-5p
- hsa-miR-152-3p
- hsa-miR-195-3p
- hsa-miR-218-5p
- hsa-miR-455-5p
